negative regulation of gastric acid secretion
Homo sapiens, Gene Ontology annotations

Any process that decreases the rate frequency or extent of gastric secretion. Gastric secretion is the regulated release of gastric acid (hydrochloric acid) by parietal or oxyntic cells during digestion.

Identifier: GO:0060455
Parent terms: is a negative regulation of secretion; is a regulation of gastric acid secretion; is a negative regulation of digestive system process
Regulates: negatively regulates gastric acid secretion
Child terms with annotated genes: negative regulation of gastrin-induced gastric acid secretion (1)
Aspect: biological process
Evidence codes: IBA biological aspect of ancestor; IEA electronic annotation

Genes annotated directly (3):
- NMU (neuromedin U): involved in, IEA
- PTGER3 (prostaglandin E receptor 3): involved in, IBA
- TFF2 (trefoil factor 2): involved in, IBA

Further genes annotated to more specific terms (1):
SCT
